Organism: Homo sapiens
Source: Harmonizome dataset TargetScan Predicted Conserved microRNA Targets
Set type: microRNA
Association: target gene-microRNA associations predicted using conserved miRNA seed sequences
Measurement: association by computational motif search

Genes (192):
KBTBD2 CCDC198 STAU2 SPAST LMX1A KLHL8 RB1 HTR1D CD28 CCDC152 POLB AP3S1 NOCT MEIS1 CDK13 PTAR1 PKIA TMED9 NOP58 TESK2 CHRNG NHSL3 SH3RF3 KLHL42 BLTP3A
MDGA2 ST6GAL2 CACNB2 SLC7A6 FOXO4 SP7 CELF2 CD44 MON2 WDR44 TBC1D12 CCDC30 SCN4A ZMAT3 VAPA C5orf22 CBX5 XPO4 GALNT1 RBMS2 FAM76A TFAP2D TRIM66 ATG2B KCTD20
TRAPPC8 ZBTB7A OLA1 ACTC1 REEP1 PRKAR1A NRXN2 AGPS NPEPPS VRK1 MAP4K4 YWHAZ ZBTB18 TXNDC5 PECAM1 TMBIM6 NRXN3 PROSER2 ARGLU1 BEND4 AXL CIPC DMRTA2 UTP11 SACM1L
CSRNP3 SLC2A12 PTPN14 SOS2 RPP25 NAV2 SCUBE3 DPYSL2 RAB5C PDCD4 SINHCAF SHISA6 IPO5 SOX5 PACS2 SOX6 TRIM67 TANC1 UBE2V2 UBE2N TMC5 ANKRD40 VCPIP1 CELF3 CHAMP1
RAVER2 HIC2 LRRC8B ATP10B EDAR SLC25A12 SMIM15 AHCYL1 ARID2 MYO10 MTX3 SLC30A4 MSL1 HNRNPC CORO1C CMIP EPHA5 GSPT1 VAV3 KDM7A RAB22A NAA60 MOSMO QKI LRCH2
ATRN FAM168B PTBP2 AEBP2 SORL1 MTDH FAM168A ABAT LCOR DCC TGFBR3 ZNF652 H3-3B NOL4L PTP4A1 ZFYVE26 SYT1 KPNA3 MARCKS E2F3 CUX1 ATP6V1C1 NOVA1 TSPAN3 ZEB2
CHRNA7 ARL4C FUT9 RIOX2 LIMS1 AKAP5 USP24 NR2F2 FGF9 SDC2 UBN1 DNAJB2 GPC6 FOXP2 TOR1AIP2 MYEF2 CDC27 ZNF148 CNTNAP2 EML4 TRDMT1 PCDH7 SLC12A2 TET3 ZNF24
SH3BGRL2 CDK6 C2CD2 RNF44 NFIA PHF21A TMEM178B SH3TC2 DNAL1 CCDC50 IKZF2 BNC2 CSNK1G1 PURB BTG1 FAXC IDS

Set: hsa-miR-4432
Link: http://www.targetscan.org/cgi-bin/targetscan/vert_70/targetscan.cgi?mirg=hsa-miR-4432
